# TEK (TEK receptor tyrosine kinase)

Organism: Homo sapiens
Source: KEA3, prePPI library
Content: binding partners predicted by PrePPI

Interacting proteins (372):
TRAF6, ACVR1B, P2RY12, MSN, KIT, FGF21, SMAD3, ATM, GSK3A, EPHB1, MAP3K5, SCARA5, GRB10, EPHA1, CDK2, ILK, TNK2, CAMK2A, BMPR1B, ESR1, PLS3, TAOK3, MAP3K11, SORBS1, PAK1,
MAP2K7, INPP5D, DUSP3, STK3, HIPK3, IKBKG, MAP2K5, GRB14, RIN2, PTPRG, SNCA, ADRA1A, ITK, STAT5B, ACVR1, EPHA2, TNF, CD93, SOCS5, PTK2, ANGPT2, ACVRL1, ERBB2, STK11, PDGFRB,
ITSN1, DDR1, MAP3K3, CCND1, F3, VRK3, BRCA1, MAP2K6, TTN, EPHA6, TGFBR1, MAPKAPK2, TRAF5, MERTK, PRKAA2, AKT1, STAP1, PRKACB, TXK, RB1, JAK3, RPS6KB1, RPS6KB2, GPX1, ROR2,
UBD, CBLB, BMPR2, F2R, IKBKB, CCKBR, PTPN12, NPM1, BLK, DAG1, DIPK2B, PTPRB, TFG, CRKL, PRKAB1, FOXO1, PRKCA, SH2B2, TEC, RASA1, TIE1, TNIP2, ANGPT4, SIK2, CSNK1E,
CD74, CASP10, RAF1, MUSK, RET, YES1, POMK, DRD3, PRKAA1, HHEX, LEPR, BCAR1, HCK, AR, GRK5, JAK1, ACVR2A, ADRB2, APP, FLT3, EDA2R, SRMS, ARHGEF37, MTOR, ENG,
TEK, MAP3K6, ANGPTL1, ROS1, MYLK, NTRK2, PRKCB, TRAF1, PKM, LRRK1, MET, PTPRC, SRPK2, ANGPT1, KALRN, IL6ST, IRAK3, CSNK2A3, PRKAR2A, HCLS1, MAP2K1, THBS1, LTK, ALK, MAPK8IP2,
PTPN1, IKBKE, PTEN, PTK6, SH3KBP1, RICTOR, LYN, EGFR, FGF23, SPTAN1, FLT4, INSR, CSNK2A1, RELA, EP300, SOCS1, VDR, FES, S100A7, MAPK3, BRAF, KSR1, PRKCZ, F7, CDK6,
CSK, INSRR, LMCD1, TGFBR2, PRKCD, TLR3, CTNNB1, DOK4, F10, RIPK1, MAPK8, EPHA10, DUSP6, MAP3K7, NOD1, MAPK1, TRAF2, KDR, RYK, FGFR3, CD44, AXL, FGFR2, NTRK1, DENND2B,
NOD2, FER, SYK, DRD2, CRK, RASGRP3, NCK2, CASP8, ERBB3, STYK1, TLR4, LIMK1, EPHB4, MAP2K2, ADGRL4, GRK2, IRS1, BMP4, GSK3B, CHUK, EPHB3, IGF1, FGF2, ARRB2, DYRK1A,
MATK, TAOK2, SH2D3A, NCOR1, DOK2, PDPK1, SPRY1, FGFR4, WWC1, IGF1R, TNS2, SHE, BMPR1A, RPS6KA2, PIK3R1, EPHA4, JAK2, EPHA3, FGFR1, FGF4, MINK1, MAP3K10, PHKG2, GAB2, MAP4K5,
ARHGEF6, FGR, VCAM1, ZAP70, TP53, EPHB6, HRAS, IRAK1, MID1, CSF1R, BMX, PLEKHA1, DUSP10, STAT5A, ABL2, PIK3R3, MAP3K20, STAT1, PIM2, SOX2, VEGFB, PIK3CA, TGFB1, SOCS3, MAPK12,
NEDD4, CDK4, EPHB2, CFLAR, TBK1, MST1R, DDR2, INPPL1, NTRK3, NEK6, AKT2, SH3RF1, MAP3K9, TRIM21, PRKG1, MAPK10, MOS, PKN1, HTR2A, GRB7, PRKCH, ARRB1, BTK, CD8A, VWF,
PHLDA3, SRC, ROR1, SQSTM1, SPRY2, SHC1, IGF2, TGM2, PTPRO, EIF2AK3, FLT1, EPHA7, PDGFRA, CLNK, ERBB4, LRRK2, TRAF4, PTK2B, CAV1, TNFRSF11A, PLK2, MAP3K1, KDM6B, LCK, LCP2,
MAP3K14, NEK9, RIPK2, SHANK3, MAPK8IP1, STAT3, TNFSF11, STK25, HIPK2, BMPER, MAP3K2, ABL1, PRKCQ, MAP4K1, MAP3K4, PAK2, SOCS2, CNKSR3, VEGFA, DDX3X, SH2D3C, GRB2, DCC, PIK3C2B, TCF7L2,
PTPRJ, MYLK2, TRIB3, SORBS3, CBL, PRKACA, PTPN11, MAP2K4, EPHA5, PRKD1, FYN, HTR2C, GPR55, SHC3, CAMKK2, HBEGF, PTPRK, VHL, PRKCE, EPHA8, NCK1, IL1B
